Organism: Homo sapiens
Source: Enrichr library Elsevier Pathway Collection
Set type: genes taking part in a curated pathway
Resource: http://www.transgene.ru/disease-pathways/

Genes (19):
- BDNF (brain derived neurotrophic factor)
- DCTN1 (dynactin subunit 1)
- EGFR (epidermal growth factor receptor)
- F8A1 (coagulation factor VIII associated 1)
- HAP1 (huntingtin associated protein 1)
- HGS (hepatocyte growth factor-regulated tyrosine kinase substrate)
- HIP1 (huntingtin interacting protein 1)
- HTT (huntingtin)
- KALRN (kalirin RhoGEF kinase)
- KIF3A (kinesin family member 3A)
- KIF5A (kinesin family member 5A)
- KLC1 (kinesin light chain 1)
- NTRK1 (neurotrophic receptor tyrosine kinase 1)
- NTRK2 (neurotrophic receptor tyrosine kinase 2)
- RAB11A (RAB11A, member RAS oncogene family)
- RAB5A (RAB5A, member RAS oncogene family)
- SNAP25 (synaptosome associated protein 25)
- SORT1 (sortilin 1)
- ZDHHC17 (zDHHC palmitoyltransferase 17)

Set: Axonal Transport Impairment in Hungtington Disease
